Organism: Gallus gallus
Source: Gene Ontology annotations
Aspect: cellular component
Evidence codes: IEA electronic annotation; ISS sequence or structural similarity

Genes annotated directly (2):
- CCNT1 (cyclin T1): part of, IEA
- CDK9 (cyclin dependent kinase 9): part of, IEA; ISS

GO term: P-TEFb complex
A dimeric positive transcription elongation factor complex b that comprises a cyclin-dependent kinase containing the catalytic subunit, Cdk9, and a regulatory subunit, cyclin T.
Identifier: GO:0070691
Parent terms: is a cyclin/CDK positive transcription elongation factor complex
